gastroesophageal reflux disease
Danio rerio, Alliance of Genome Resources disease annotations

Retrograde flow of gastric juice (GASTRIC ACID) and/or duodenal contents (BILE ACIDS; PANCREATIC JUICE) into the distal ESOPHAGUS, commonly due to incompetence of the LOWER ESOPHAGEAL SPHINCTER.

Identifier: DOID:8534
Synonyms: acid reflux; Esophageal Reflux; gastresophageal reflux; Gastric Acid Reflux; Gastric Acid Reflux Disease; Gastro Esophageal Reflux
Parent terms: is a dyskinesia of esophagus
Child terms with annotated genes: cerebellar ataxia, neuropathy, and vestibular areflexia syndrome (1)
Evidence codes: IEA electronic annotation

Associated genes (3):
- tlr2 (toll-like receptor 2): marker via orthology, IEA based on TLR2 (Hsa)
- tp63 (tumor protein p63): implicated via orthology, IEA based on Trp63 (Mmu)
- ptger2a (prostaglandin E receptor 2a (subtype EP2)): marker via orthology, IEA based on Ptger2 (Rno)

Further genes annotated to more specific terms (1):
rfc1
